Organism: Homo sapiens
Source: Harmonizome dataset GO Biological Process Annotations 2015
Set type: biological process

Genes (71):
- AARS1 (alanyl-tRNA synthetase 1)
- ACVR1B (activin A receptor type 1B)
- ALX4 (ALX homeobox 4)
- APC (APC regulator of Wnt signaling pathway)
- APCDD1 (APC down-regulated 1)
- ATP7A (ATPase copper transporting alpha)
- BCL2 (BCL2 apoptosis regulator)
- CD109 (CD109 molecule)
- CDC42 (cell division cycle 42)
- CDH3 (cadherin 3)
- CELSR1 (cadherin EGF LAG seven-pass G-type receptor 1)
- CTNNB1 (catenin beta 1)
- CTSV (cathepsin V)
- DBI (diazepam binding inhibitor, acyl-CoA binding protein)
- DICER1 (dicer 1, ribonuclease III)
- DKK1 (dickkopf Wnt signaling pathway inhibitor 1)
- DNASE1L2 (deoxyribonuclease 1 like 2)
- DSG4 (desmoglein 4)
- EDAR (ectodysplasin A receptor)
- EDARADD (EDAR associated via death domain)
- EGFR (epidermal growth factor receptor)
- ERCC2 (ERCC excision repair 2, TFIIH core complex helicase subunit)
- FGF10 (fibroblast growth factor 10)
- FGF7 (fibroblast growth factor 7)
- FGFR2 (fibroblast growth factor receptor 2)
- FOXE1 (forkhead box E1)
- FOXN1 (forkhead box N1)
- FOXQ1 (forkhead box Q1)
- FST (follistatin)
- FUZ (fuzzy planar cell polarity protein)
- FZD3 (frizzled class receptor 3)
- FZD6 (frizzled class receptor 6)
- HOXC13 (homeobox C13)
- IGFBP5 (insulin like growth factor binding protein 5)
- INHBA (inhibin subunit beta A)
- INTU (inturned planar cell polarity protein)
- KRT17 (keratin 17)
- KRT25 (keratin 25)
- KRT27 (keratin 27)
- KRT71 (keratin 71)
- KRT84 (keratin 84)
- LAMA5 (laminin subunit alpha 5)
- LDB1 (LIM domain binding 1)
- LDB2 (LIM domain binding 2)
- LRP4 (LDL receptor related protein 4)
- NGFR (nerve growth factor receptor)
- NOTCH1 (notch receptor 1)
- NSDHL (NAD(P) dependent 3-beta-hydroxysteroid dehydrogenase NSDHL)
- PDGFA (platelet derived growth factor subunit A)
- PSEN2 (presenilin 2)
- RBPJ (recombination signal binding protein for immunoglobulin kappa J region)
- RELA (RELA proto-oncogene, NF-kB subunit)
- RUNX1 (RUNX family transcription factor 1)
- RUNX3 (RUNX family transcription factor 3)
- SAV1 (salvador family WW domain containing protein 1)
- SHH (sonic hedgehog signaling molecule)
- SMO (smoothened, frizzled class receptor)
- SNAI1 (snail family transcriptional repressor 1)
- SOSTDC1 (sclerostin domain containing 1)
- SOX18 (SRY-box transcription factor 18)
- SOX21 (SRY-box transcription factor 21)
- SOX9 (SRY-box transcription factor 9)
- TFAP2C (transcription factor AP-2 gamma)
- TGFB2 (transforming growth factor beta 2)
- TGM3 (transglutaminase 3)
- TMEM79 (transmembrane protein 79)
- TNFRSF19 (TNF receptor superfamily member 19)
- TP63 (tumor protein p63)
- VANGL2 (VANGL planar cell polarity protein 2)
- WNT10A (Wnt family member 10A)
- ZDHHC21 (zDHHC palmitoyltransferase 21)

Set: hair cycle process
A multicellular organismal process involved in the cyclical phases of growth (anagen), regression (catagen), quiescence (telogen), and shedding (exogen) in the life of a hair; one of the collection or mass of filaments growing from the skin of an animal, and forming a covering for a part of the head or for any part or the whole of the body. (Gene Ontology, GO_0022405)
Link: http://amigo.geneontology.org/amigo/term/GO:0022405
